Organism: Escherichia coli K-12
Source: Gene Ontology annotations
Aspect: molecular function
Evidence codes: IEA electronic annotation

Genes annotated directly (3):
- nhaB (Na(+):H(+) antiporter NhaB): enables, IEA
- panF (pantothenate:Na(+) symporter): enables, IEA
- nhaA (Na(+):H(+) antiporter NhaA): enables, IEA

Further genes annotated to more specific terms (13):
bcr chaA gltS lplT mdfA mdtM melB putP sstT yaaJ yjbB yjcE yrbG

GO term: sodium ion transmembrane transporter activity
Enables the transfer of sodium ions (Na+) from one side of a membrane to the other.
Identifier: GO:0015081
Synonyms: sodium transporter activity
Parent terms: is a metal ion transmembrane transporter activity
Child terms with annotated genes: calcium:sodium antiporter activity (1); solute:sodium symporter activity (7); sodium:proton antiporter activity (7)
